drug catabolic process (GO:0042737)
Caenorhabditis elegans, WormEnrichr library GO Biological Process AutoRIF Predicted zscore

Set type: genes predicted for the term from their co-expression with genes already linked to it

Genes (200):
F54E4.3, nep-21, shl-1, pghm-1, frm-8, fmil-1, nlp-13, nrsn-1, aexr-3, W05H12.1, madd-4, kcnl-2, ccb-1, sng-1, unc-79, npr-2, sbt-1, tom-1, mfsd-6, gar-2, ncx-4, M03C11.1, lim-9, unc-2, snt-4,
snt-1, mef-2, nlp-3, abts-3, olrn-1, T28D6.5, dop-2, glb-25, tag-180, dlk-1, ptl-1, R13H4.5, nlp-8, rpy-1, H10E21.5, T13H5.1, eat-4, unc-14, flp-18, gbb-2, pef-1, dyn-1, flp-1, twk-17, cal-4,
VM106R.1, dop-1, trk-1, cest-19, glb-24, ZK265.7, srsy-2, unc-103, dop-5, unc-18, nlp-18, arrd-6, lgc-56, ZC581.9, ssr-2, npr-3, ilcr-1, kcnl-1, rgs-6, egl-21, K05F1.6, gpa-7, nhr-88, C29H12.6, C03H5.6,
nlp-1, aat-5, flp-9, F07H5.4, F21D12.3, K09E9.4, marc-5, nssp-60, mpz-1, lev-10, nep-11, pitp-1, glc-3, cdka-1, H01G02.3, nep-26, kin-2, jph-1, zig-5, pde-3, sul-2, F58H1.7, klu-1, F32B5.7, unc-13,
cah-2, sue-1, pdf-2, F28E10.1, T28D6.4, dgk-3, F19C6.3, nlp-14, egl-2, nssp-70, nca-2, kcc-2, arcp-1, F20D6.8, pde-1, camt-1, pdf-1, flp-7, xbx-5, lgc-39, clh-2, F10E7.9, snt-3, nrx-1, pdfr-1,
prhg-1, lec-3, dmsr-1, ckr-2, C26D10.6, shk-1, pll-1, unc-80, nhr-1, cab-1, mgl-3, tax-6, tyra-3, cah-6, ida-1, gpcp-1, gbb-1, nhr-40, egl-8, cha-1, unc-58, unc-10, atln-2, gfrl-1, dgk-5,
rbf-1, qui-1, amt-3, Y9C2UA.1, jnk-1, cpna-5, arrd-17, unc-7, kin-1, Y54G2A.26, cmk-1, inx-1, K02A6.3, tpa-1, unc-41, unc-43, rab-3, T12A7.2, unc-73, nlp-55, aex-3, unc-9, tbc-8, frm-3, unc-36,
sipa-1, pde-4, F54G2.1, sol-1, exp-2, clip-1, ckk-1, syd-1, trp-2, plc-1, jip-1, F54C9.7, T07F12.4, aex-6, DH11.5, hif-1, kin-29, saeg-1, daf-5, kvs-3, dmsr-8, unc-104, bug-1, unc-1, seb-3
